Organism: Homo sapiens
Source: miEAA, miRTarBase mature

microRNAs (108):
hsa-miR-106a-5p, hsa-miR-106b-5p, hsa-miR-1182, hsa-miR-1207-5p, hsa-miR-1238-3p, hsa-miR-1245b-5p, hsa-miR-1250-3p, hsa-miR-125a-3p, hsa-miR-1286, hsa-miR-129-5p, hsa-miR-1301-3p, hsa-miR-130b-5p, hsa-miR-150-5p, hsa-miR-153-5p, hsa-miR-155-3p, hsa-miR-16-5p, hsa-miR-17-5p, hsa-miR-186-3p, hsa-miR-18a-3p, hsa-miR-1913, hsa-miR-197-3p, hsa-miR-20a-5p, hsa-miR-20b-5p, hsa-miR-223-3p, hsa-miR-302a-3p,
hsa-miR-302b-3p, hsa-miR-302c-3p, hsa-miR-302d-3p, hsa-miR-302e, hsa-miR-31-5p, hsa-miR-3124-3p, hsa-miR-3142, hsa-miR-3149, hsa-miR-3158-3p, hsa-miR-3159, hsa-miR-32-3p, hsa-miR-324-3p, hsa-miR-331-3p, hsa-miR-3672, hsa-miR-3689d, hsa-miR-372-3p, hsa-miR-373-3p, hsa-miR-3934-5p, hsa-miR-4267, hsa-miR-4323, hsa-miR-4436b-3p, hsa-miR-4438, hsa-miR-4514, hsa-miR-452-3p, hsa-miR-4524a-3p,
hsa-miR-4524b-3p, hsa-miR-4632-5p, hsa-miR-4645-5p, hsa-miR-4673, hsa-miR-4685-5p, hsa-miR-4692, hsa-miR-4697-3p, hsa-miR-4707-3p, hsa-miR-4711-5p, hsa-miR-4730, hsa-miR-4753-3p, hsa-miR-4753-5p, hsa-miR-4763-3p, hsa-miR-483-3p, hsa-miR-500b-3p, hsa-miR-5197-5p, hsa-miR-519d-3p, hsa-miR-520a-3p, hsa-miR-520b-3p, hsa-miR-520c-3p, hsa-miR-520d-3p, hsa-miR-520e-3p, hsa-miR-520g-3p, hsa-miR-520h, hsa-miR-526b-3p,
hsa-miR-6132, hsa-miR-627-3p, hsa-miR-664a-3p, hsa-miR-670-3p, hsa-miR-6721-5p, hsa-miR-6735-5p, hsa-miR-6749-3p, hsa-miR-6753-5p, hsa-miR-6796-3p, hsa-miR-6808-5p, hsa-miR-6817-3p, hsa-miR-6836-5p, hsa-miR-6837-5p, hsa-miR-6851-5p, hsa-miR-6864-3p, hsa-miR-6873-3p, hsa-miR-6879-5p, hsa-miR-6880-5p, hsa-miR-6886-5p, hsa-miR-6893-5p, hsa-miR-7110-3p, hsa-miR-7112-3p, hsa-miR-7151-3p, hsa-miR-764, hsa-miR-7843-5p,
hsa-miR-7847-3p, hsa-miR-7854-3p, hsa-miR-7855-5p, hsa-miR-8055, hsa-miR-873-5p, hsa-miR-92a-3p, hsa-miR-93-5p, hsa-miR-940

microRNA set: RANGAP1
